# SOX15 human tf ARCHS4 coexpression

Organism: Homo sapiens
Source: Enrichr library ARCHS4 TFs Coexp
Set type: genes whose expression correlates most with the named gene across public RNA-seq samples
Resource: http://amp.pharm.mssm.edu/archs4

Genes (299):
A4GALT, ABCC6P1, ABCF2, AC004813.1, AC005682.6, AC008810.1, AC009022.1, AC009060.1, AC017081.1, AC017081.3, AC026248.1, AC073333.1, AC078899.3, AC109486.1, AC136612.1, AC226119.4, ACCSL, ACTL8, ADGRF4, AL022067.1, AL135745.1, AL136097.1, AL590762.7, ALG1L15P, ALOXE3,
ALPG, AMD1, ANXA8, ANXA8L1, ARB2BP, ARGFX, ARL4D, ATG5, ATG9B, ATP1B3P1, AURKA, AURKC, B3GNT7, BAK1, BECN2, BIK, BNC1, BRDT, BTN1A1, C1DP2, CCDC178, CCNA1, CCNB1, CCNE1, CDC20,
CDH3, CDK7, CDR2, CENPA, CFAP58, CLP1, COL17A1, CPEB1, CRYBG2, CTB-25J19.1, CTSV, CXorf49, CXorf49B, DDX43, DMRTB1, DNAJC15, DNMT1, DPPA2, DPPA3, DPPA3P2, DPPA5, DPRX, DUXA, DUXB, EBLN1,
EFNA4, EIF4A3, EIF4E1B, EPHX3, ESRP1, ESS2, EZHIP, FAM151A, FAM162B, FAM222B, FGFBP1, FKBP6, FMR1NB, FRAT2, GATA6, GDF9, GEMIN5, GINS3, GIP, GJB2, GJB3, GJB4, GJB5, GPATCH3, GPATCH4,
GPR87, GRHL3, GTF2F2, H1-8, HDGFL1, HJURP, HNRNPCL1, HNRNPCL2, HNRNPCL3, HNRNPCL4, HSF2BP, HYLS1, IL17B, IL20RB, IRF6, JUP, KHDC1L, KHDC1P1, KHDC3L, KLF17, KLF5, KLHL18, KLRG2, KPNA7, KRT14,
KRT17, KRT5, KRT6A, LAD1, LAMB3, LAMC2, LARP1B, LEUTX, LYPD4, MAJIN, MAPRE1, MBD3L2, MBD3L3, MED26, MEIKIN, METTL21A, MFAP1, MFSD2A, MKRN4P, MKRN6P, MT-ND1, MTCO1P42, NAA11, NANOGNB, NECTIN1,
NIP7, NLRP13, NLRP2, NLRP4, NLRP9, NOC2LP2, NPM2, NRBF2, NUBPL, NUFIP1, OOEP, OOSP2, OVOL2, PABPN1L, PADI6, PCP4L1, PDCL3, PKD1L3, PKP1, PKP3, PLEK2, POLR1G, POP7, PPRC1, PRAMEF1,
PRAMEF11, PRAMEF12, PRAMEF14, PRAMEF15, PRAMEF17, PRAMEF18, PRAMEF19, PRAMEF20, PRAMEF22, PRAMEF25, PRAMEF26, PRAMEF27, PRAMEF4, PRAMEF5, PRAMEF6, PRAMEF8, PRAMEF9, PRSS58, PSORS1C2, PTGR3, PTHLH, RBM46, RBMY1A1, RBMY1J, RFPL4A,
RFPL4B, RHEBL1, RHOD, RHOXF2B, RP11-1137G4.4, RP11-1217F2.22, RP11-20I20.1, RP11-257K9.8, RP11-265D19.6, RP11-341D18.2, RP11-402P6.12, RP11-402P6.15, RP11-432M8.17, RP11-544M22.13, RP11-554D14.4, RP11-561N12.2, RP11-88I21.1, RP13-492C18.2, RP3-454G6.2, RP5-928E24.4, RRM2, RSPH10B, SERPINB5, SERTAD1, SERTAD3,
SFN, SIAH1, SLC35E4, SLC38A8, SLC6A5, SNAI1, SNAI1P1, SNAPC2, SPATA2, SPDYC, SPMIP9, SSX2, SSX2B, SSX4, SSX4B, TAF4B, TAFA3, TAS1R1, TBPL1, TCF24, TCL1A, TEAD4, TENT5B, TEX19, TIMM8A,
TMEM92, TNS4, TOPAZ1, TOR1B, TPRX1, TPRX2, TPTE, TRIM29, TRIM53AP, TRIM60, TRIM61, TRIM75, TSPYL6, TUBB7P, TUBB8B, TUBB8P10, TUBB8P8, TUBBP5, UBE2C, UBTD1, UQCC4, VN2R19P, WDR5, YPEL2, YRDC,
YY1, ZAR1, ZAR1L, ZIM3, ZNF280A, ZNF296, ZNF394, ZNF479, ZNF534, ZNF581, ZNF597, ZNF679, ZNF705D, ZNF705G, ZNF716, ZNF723, ZNF728, ZNF735, ZNF840P, ZP1, ZP2, ZP4, ZSCAN4, ZSCAN5B
